Organism: Homo sapiens
Source: Harmonizome dataset COSMIC Cell Line Gene Mutation Profiles
Set type: cell line
Association: gene-cell line associations by mutation of gene in cell line
Measurement: gene mutation by data aggregation

Genes (664):
ANKRD13B, GPR183, OR2T4, TCOF1, MRPL19, ZBTB6, LIPM, ULK2, CDC123, NUTM2G, SAMD8, LGR5, CHD1, SUN1, ENO1, WWP1, DGKE, ZBTB16, MAP3K7, TNS3, IFT172, TXNDC9, PDCD10, RHOC, USH2A,
BRWD1, TAS2R14, OR4F6, PER2, CMA1, S100B, CADM3, DYRK3, EPHA10, SCUBE2, ZZEF1, SLC27A3, MRPS30, SFTPC, DLC1, OC90, PAN2, ST6GALNAC2, CHST9, GULP1, MYO15A, CTNND2, PCSK7, PRKAB2, DPP6,
APOA4, CACNA2D2, NOD1, SLC12A4, OR7C1, ANKRD13C, PTPRO, PSPC1, ABCA13, PTPRU, ASB10, MTCL2, ADCY4, FBN2, KLB, OR5W2, KCNIP2, PXDNL, KLHL26, TTC14, RHBDF1, SVIP, ZHX1, TNIK, LGALS12,
ALKBH6, ASCC3, KRTAP13-1, MYO1E, APPL1, RAB40B, KMT2C, PEBP4, ST6GALNAC4, KCNQ5, CLCNKB, ZFPM2, GZF1, KAT6A, SEC31B, AP3B1, PIP4K2B, KIF12, SLC35B3, FAT2, RHBG, MUS81, CTHRC1, ZDBF2, NPTX1,
MEPCE, JUP, SP2, HEPACAM2, NPFFR2, MCC, SLC26A9, NLRP8, AP3D1, PSCA, TANK, DCAF4L2, MYO19, RRM1, EPB41L4A, CAST, DNM2, HADH, ZNF668, BCAT1, EHMT2, POC5, SV2A, DST, DEFB129,
UNC13D, CDCA8, ZNF547, RP2, TTF2, OR4S1, ELP2, DSG1, CYP4F11, KRT26, ZFC3H1, PIK3CB, SYT16, OTOF, NBEAL1, ODC1, CHRM3, HYDIN, OR51A4, HTR3A, TRANK1, TUT7, TEKT4, OR4C13, EXOC2,
ME3, AFF4, CASTOR3P, ARMCX2, UCKL1, CARMIL2, IGLON5, PDCD6IP, BAHCC1, CIITA, PKD1, CNTNAP5, PYGL, CNOT4, IGF2BP3, LCP2, RIPOR1, GOLGA8J, BLTP1, GLI2, POGLUT3, TTN, APOB, IRS1, TMEM50A,
KIF20B, CERS1, UNC45B, F7, HRH4, AP3M1, TDRD6, WRN, MKI67, TEP1, ATG2A, KRTAP5-1, TMTC1, COL5A2, GLRA3, AARS2, PCSK2, CCDC148, TGFB1, COL4A1, OR11L1, LRRC43, TGM6, NR5A2, GABRA5,
LRGUK, ZNF142, PELP1, TRIOBP, SSTR4, CD37, RTTN, SYNE2, NAV1, CAMTA1, TCP1, KCNU1, KEL, OLFML2A, GSPT2, MAGEB4, CD300LG, CPEB4, SPTBN2, CHD3, AMMECR1L, AJUBA, FAM110B, SEC22C, CFAP65,
UQCC1, SRCAP, MSLN, KIAA1328, CEP192, KRT31, TLE6, RIPK2, DRC1, NBPF20, VHL, ITGA2, SF3B5, GNPDA1, MS4A2, DLG2, AKAP9, SPATA21, KCNG1, IFIT5, ADH1B, ANXA11, SLC28A1, PNMA8A, DRC9,
CMYA5, SNX5, DSC1, SLC4A1, PTP4A2, UBR4, PAFAH2, PLA2R1, SH2B1, SEMA6B, PPP6R3, ARID3C, TMOD1, TFR2, CUL7, BTBD7, AMPH, OBSCN, CARM1, SMARCA4, GLCE, CHD4, ITGA1, CCNT2, TRIM39,
SAMD11, SDK2, KRT8P11, SHMT2, EZH2, GOLGA2, GPRC5D, SLC6A16, KPRP, COL11A1, UNK, SOX11, DSC2, DHX58, ZNF175, ATPAF1, ITSN1, HBS1L, TP53, RBM22, GLRA1, COQ10A, KLRB1, TTC21B, TNKS2,
SALL3, ECHS1, NRCAM, MTMR3, PLK2, DCAKD, MST1, DENND2B, EPHB6, NPHP4, ITPR2, ZIM2, KBTBD7, CLSTN3, EXOC7, HIF1A, SH3RF2, PRRC2B, REEP6, ZNF512B, TRIM33, CETN3, STEAP1, HKDC1, RBM27,
MMS19, ZFR2, GCN1, SIL1, NEK5, TAF6, NSMAF, SULT4A1, STAG1, ATP6V1G2, FBXW10B, WRAP73, MSANTD1, SYTL2, TRIM54, TDRD12, NXF5, PEAK1, XKR3, COL18A1-AS1, KIR2DL4, ZNF518A, NF1, THBS4, TAAR2,
SERGEF, OR6C65, CAPRIN2, BACE2, SREK1IP1, PLA2G2C, DUOX1, DOT1L, SLC38A7, ASPSCR1, RSBN1L, SLC16A5, LIPT1, QSER1, RPL10A, COL6A1, TIMP3, STXBP2, TAOK2, INTS10, MACO1, EML6, NPC1L1, TEX12, TOX4,
HERC2, ATCAY, UNC79, MMRN1, INO80D, SKI, ABL1, BHMT2, ADAM30, UVRAG, XPOT, KAT6B, C4A, ZSCAN18, NAA15, FBXW10, MC5R, RIN1, GPR176, HHIPL2, HMMR, PRAM1, STK36, FRMD3, ADNP2,
SYN2, IL33R, EIF3I, ADGRF5, FLRT3, HYKK, DISP1, PEX7, DNAH10, ZC3H13, FAT1, ITIH5, MYH8, AP3B2, WWP2, PARVA, TMOD4, LIPN, ADAM20, TSC2, ERO1B, PTCHD3, SYNE3, HS3ST5, NCKIPSD,
MLH1, RALY, PROX1, NUTF2, SPAST, C5, KLF11, OLFM4, CHGB, CHRNB4, SHISA6, NR1I2, DNAH5, PRRC2A, NDUFB9, RYR2, SPTB, ABCA5, MOGAT2, FLG2, NSMCE2, SLC24A4, PCDH7, PAK2, YARS1,
FER1L5, MAS1L, CARMIL1, OR9K2, DIRAS1, ATG9B, ADGRG4, PIGO, CPQ, TBC1D22B, CSPG5, C4B, MARF1, CR2, UBE2D4, AFAP1L1, CDC42BPA, TPP1, LMAN2, DOP1A, RXFP2, CAND1, COL4A2, NEK1, DOCK11,
AGAP2, FKTN, IL3, ZNF395, FOLH1B, KIF3C, NBPF14, TMEM39B, HSP90B1, FAT3, ATR, PADI1, ZNF44, USH1G, MEGF10, SCN11A, MGA, RBMXL3, ZFHX4, SRBD1, MPL, OR1D5, APOA1, ZNF532, ATAD5,
RBBP6, PIGN, DYNC1H1, FGL1, ZFYVE1, STXBP6, TCTN1, CCDC93, NHSL1, NAV3, KLHL2, MRPL20, NOD2, PCDHGB3, PLEC, ARIH2, ABTB1, TAS2R31, KCNJ9, ZNF587, ACSS1, THAP9, SPAG16, DMTF1, CCKBR,
KCNJ1, ANK3, GAL3ST3, PIK3C2B, CUL3, NAA40, CELA3B, ROS1, PPFIBP2, TAFA3, PILRB, TMCO4, ZNF436, ADGRV1, APC, NARS2, IFT70B, IGSF9, CASP8AP2, TREML4, RPL37A, LNPEP, GABBR1, ATAD2B, ADAMTS13,
ADAMTS20, DDX51, PLEK, SPEN, RBM12B, KMT2A, GJA3, RDH11, RBM4B, NR0B1, PLXNA1, MANBA, INPPL1, SS18, FUBP1, JAG2, LOXHD1, ZZZ3, SMG1, EMC1, SIRT7, RPGRIP1, NR2C1, PRRC1, MSS51,
MIGA1, DEK, DRGX, CAV2, GRAMD4, TMCO6, HGFAC, ATP8B1, IER5, STK17B, ARHGAP29, EGF, VSIG1, ESYT2, PBRM1, IPO7, PDE4DIP, MMP21, JAKMIP2, PAAF1, IL6R, ABLIM2, CTNNA3, SLC28A3, MYT1L,
IQCE, HCLS1, SLC9A8, ZKSCAN5, PIGT, ZKSCAN1, CDC42SE2, USP9X, SEC23IP, GARS1, BLTP2, DCHS2, MMP14, LGR6, FAM111B, PTCH1, PLEKHO1, INF2, SMARCA2, NPAT, KDM8, ZFYVE28, THOC2, NELFE, DHX16,
STAB1, VIRMA, SEC13, SBF2, ZNF345, GCM1, ARHGAP25, ATAD2, RAB11FIP3, ATP6V0D2, RUNX3, FBXO34, FCRLA, CHRNA6, TACC2, ARHGEF2, RIMS2, DDX60, ANK2, ACTC1, AFG3L2, TAF1, CUBN, VWA3B, ITPR3,
TEPSIN, PIKFYVE, SGCE, FGF11, CASR, PPOX, MYH14, TBC1D31, SLC39A11, THG1L, MICAL1, PNPLA6, ACVR2A, FKBP1C

Set: RCC-FG2
cell line derived from kidney (Catalogue of Somatic Mutations In Cancer)
